Organism: Gallus gallus
Source: Gene Ontology annotations
Aspect: biological process
Evidence codes: IEA electronic annotation

Genes annotated directly (1):
- FMR1 (Fragile X messenger ribonucleoprotein 1): involved in, IEA

GO term: positive regulation of intracellular transport of viral material
Any process that activates or increases the frequency, rate or extent of intracellular transport of viral material.
Identifier: GO:1901254
Synonyms: activation of movement of virus within host cell; activation of viral egress; positive regulation of movement of virus within host cell; positive regulation of viral egress; up regulation of egress of virus within host cell; up regulation of movement of virus within host cell
Parent terms: is a regulation of intracellular transport of viral material; is a positive regulation of viral life cycle
Regulates: positively regulates intracellular transport of virus
